GO term: histone H4K16 deacetylase activity, hydrolytic mechanism
Species: Nakaseomyces glabratus CBS 138
Database: Gene Ontology annotations
Description: Catalysis of the reaction: histone H4 N6-acetyl-L-lysine (position 16) + H2O = histone H4 L-lysine (position 16) + acetate. This reaction represents the removal of an acetyl group from lysine at position 16 of the histone H4 protein.
Identifier: GO:0034739
Synonyms: histone deacetylase activity (H4-K16 specific); histone H4-K16 deacetylase activity
Parent terms: is a histone H4K deacetylase activity; is a histone deacetylase activity, hydrolytic mechanism
Aspect: molecular function
Evidence codes: IEA electronic annotation

Genes annotated directly (2):
- HST1 (HST1): enables, IEA
- RPD3 (histone deacetylase RPD3): enables, IEA
